Organism: Homo sapiens
Source: Harmonizome dataset CCLE Cell Line Gene Expression Profiles
Set type: cell line
Association: gene-cell line associations by differential expression of gene across cell lines
Measurement: gene expression by microarray

High expression (365):
TRPA1, DIRC3, LOC100506175, CHRM2, RIPOR3, COX7A1, CALM2, FOXF1, HCFC2, SERINC1, PCDH18, HSD17B2, CCDC186, PRICKLE2, HSD17B6, INMT, WNT5A, PAMR1, CASP12, DYNLT3, NPY, NCKAP5, PDE5A, MANBA, CTSK,
SVIL, CARD16, SOD3, GLT8D2, FILIP1L, DENND2A, TMTC1, INSC, ANTXR1, IRAG1, ANO4, ZYG11B, BDKRB2, RBMS2, IL6ST, WFDC1, FAM162B, PIEZO2, NIPAL3, NPM2, MAN2A1, CSGALNACT2, PKIG, SLC14A1, NABP1,
SLC6A6, HERC3, PF4V1, SGCB, FGF9, COQ10B, ZFYVE21, BTRC, EML1, TMEM59, MME, REEP3, OPN1SW, LHFPL6, ZBTB49, ITFG1, CNTN4, FAM228A, CDS2, DYNC1LI1, ELSPBP1, ZNF295-AS1, TCF21, BDH2, SH3RF3,
SPON2, ST3GAL5, NEXN, WDR47, JKAMP, PALLD, ADAMTS5, LPAR3, COL7A1, COCH, FGF7, FRY, IL1RAPL2, SLC4A4, BMP2, SLC27A6, ELMOD2, MOSPD2, OPTN, SLC35F5, PLEKHO2, C3orf18, USP9Y, DGKI, WIPI1,
IFIT5, MCTP2, FARP1, CSDC2, GRIA3, ITGA8, TACR1, PIGK, EID1, DENND2B, PDCD1LG2, CDC50A, RND3, SLC17A5, PDPN, RAB18, UACA, ATP6V1E1, LEPROT, ATP6V0E1, PLA2G4C, HECW1, ZBTB21, KCNJ6, FZD6,
PSG11, EVA1B, CREBRF, C8orf34, C5orf24, PELO, RFTN2, TEK, CCDC14, EEA1, ACKR3, PTPRK, LOC100130938, TEX11, TNFRSF11B, ABCC4, ABLIM3, PTN, OPN3, WNT5B, YPEL5, SGIP1, FAM13A-AS1, SLC35A5, NEGR1,
PRRX2, NTAN1, COLEC10, CPED1, ATP6V1A, PDCL, DRAM1, TMEM220, NEXN-AS1, LUM, DMD, TNKS2, ATP6V1D, GRIK1-AS2, SYPL2, ZFAND5, BPGM, PSG4, SPATA18, CLIP1, SMURF2, CRK, CYGB, LRRN4CL, FYCO1,
LOC100505851, SAMD14, PLXDC2, CCDC102B, CTSO, NPTN, TMEM9B, ZNF521, TWSG1, CDC37L1, ADAMTS19, EPHX4, KLHL5, TBC1D19, BBS7, ARMC9, ZRANB1, CTF1, TBX2, PARVA, MAP3K7CL, MYLK, TNFSF18, ARFIP1, PIP5K1C,
CATSPERE, LPAR1, LOC100130331, STOM, FBXL5, ZMAT3, FOXF2, MYOCD, IFI27L2, PITX1, COL8A2, OST4, PIK3IP1, ACTR3, RUFY2, STX12, PPP2R5B, PI4K2A, GABARAPL1, LMOD1, SETDB2, VAMP3, SAMD9L, ANKFN1, SLC30A9,
SLC16A6, RHOBTB1, ERLEC1, TM6SF2, GHR, TM2D1, CHAC1, SOX6, OGFRL1, TCEAL1, FBH1, SALL1, PGPEP1, CASP4, PCSK6, CALD1, BTN2A1, OSTM1, PLAU, MGLL, FGF10, PRPH2, DLL4, SMAD5-AS1, TANK,
OTULINL, RARS2, MYL6, CYP4V2, MAP4K3, SRP14, RAB5B, NALF1, ZNF23, LMBRD1, TBK1, TMX3, FRY-AS1, DNAJB14, HK2, MINPP1, ANAPC13, MFGE8, DPY19L2, CXCL14, CXCL8, NFE2L2, TP53TG1, FAM177A1, GUK1,
MFSD11, EFEMP2, DUSP10, PLAT, ZNF271P, PTPN21, ACTR10, ENPP6, SPRY4, FAM13B, CAB39L, TCEAL7, PEA15, SAMD4A, SELENOM, TIPARP, RAD21L1, LAPTM4A, IGDCC4, RBPJ, SCP2, KRTAP1-5, MAP1LC3B, ZFP91, ANKRD13A,
NTM, GPR137B, NEO1, TBX5, ITGB1BP2, RC3H2, SH3BP4, MOSMO, B4GALNT2, RASSF2, ATOSB, STAM2, SLC6A2, SEMA3A, PREPL, LNPK, PHACTR2, PPP1R3C, NMNAT1, ADAM9, BDKRB1, ATP2B1, CYLD, SFRP2, COL12A1,
CTSC, SPRY1, CHL1, OR1Q1, CCDC107, CISD1, TMEM140, LRP6, DNAI3, CAPN2, FZD4, RAB27B, KCTD10, TDRD6, MRAS, MTMR6, KRTAP17-1, POLK, LOC728730, ISCU, ADCY9, MPHOSPH6, ASAH1, TMEM176B, PODN,
DAP, LXN, MYLK4, L1CAM, MIGA1, CHURC1, ZDHHC2, CCDC81, ZEB1, LMBRD2, HEXB, CLN8, MBNL2, PGR, PNPLA3

Low expression (482):
PTPN1 LOC100506459 TMEM79 LOC100506446 ANP32A RBP3 CEP95 LOC100506558 CLASRP TEX101 CLUH FBL KRT19P2 MED26 KHDRBS1 KCNA5 USP42 GEMIN4 FAM187B CHERP CNNM3 DKC1 AKR1D1 DLX5 SNRPA
PWP2 FAM47B TMEM86B ILF3 AIMP2 CCK MATN4 DIRAS1 CMSS1 PRPF19 PRDM9 PPAN SNRNP200 ANP32B TAF15 SLC7A1 KHSRP IL17RE AGPAT5 GGCT SF3A1 NHERF1 DAZAP1 AMN SART3
NELFA FMR1NB PYCR3 FOXRED1 NOLC1 AHCY MAPK8IP1 TCOF1 KREMEN2 CDK2AP2 PTBP1 GTF3C2 ZFAT RUVBL2 EFTUD2 GEMIN5 PRR7 MCM2 SHPK YDJC AGBL3 SMC1A TRAP1 TEDC2 SF3A2
PUS7 HHLA2 DNAAF5 PHKA2 ARK2C AARS2 IGLL1 ZNF628 XPO5 MATK SLC25A5 ATIC MED30 ZC3H4 NOP56 MDH2 TMEM213 B4GALT3 CD1E TMEM161A HNRNPL MRPL10 SRRM2 DRD4 RNPS1
DNTTIP1 RFX1 SLC7A5 PDK3 LOC200772 TUBGCP4 LONP1 TBL1XR1 PTPRH APC2 HROB DKK4 C19orf48P TPRN NOC4L ISLR2 LOC400958 ACAD10 GATAD2A SLC19A1 IRF2BP2 MRPS2 HS3ST3B1 TMEM177 ACD
HSF1 IMPA2 MFAP3L SPTBN2 WDR62 BEND3 GRWD1 LRRC4B DHX37 SSRP1 BCKDHA SHMT2 LINC00528 ANKHD1 SLC35H1 CHTF18 SRARP HNRNPA0 ECSIT TNNT3 FBXW9 CDT1 GINS3 HAUS7 H4C2
ZNF768 RCL1 SNTG2 TRIM24 SF3B2 THOC6 DHODH PRMT1 ANKRD18A FLVCR1 MEN1 POLD1 TIGD3 EXOSC5 RTN4RL1 MAP1S CEBPE ACER1 FFAR1 AKAP1 TCERG1 CTLA4 MSLN CEP131 ZMYND8
KCNA10 NUCLEOLIN MIS18A JADE3 SON YTHDF1 PLEKHA8P1 DDX27 HYAL4 SCRIB NPR1 BZW2 SPANXA2-OT1 NTAQ1 PUM1 CRYGD CPSF4 GID8 MDC1 POLE POLR1B POLD2 TBL3 GAR1 TTI1
PLEKHA4 DPH2 RPIA TMCO6 RSPH14 MACIR CYP2A7 TICRR RBM27 WNT3 DNAH17 CHTOP DGCR5 TWNK MIX23 SNRPB BTLA ZNF653 EIF3B ACTR3B PFAS SNCB SLC34A1 CYC1 LSM14B
NYX U2AF2 CHD4 SNHG1 RPL8 ITGA2B FOXI1 CAD ZNF696 NOP53 RRP1B IGFLR1 DNMT1 FANCD2 GIT1 SAFB2 CDC20 SLC16A11 ACTR5 ZG16 GTF3C5 TRARG1 RRS1 TLR9 POLR2H
IQCF1 NUP214 TONSL FBXO24 CRYGC KDM1A BCL2L11 FLJ16779 BICDL1 TOP1MT TOR2A HSD11B2 DGKD GPR132 ZC3H3 EIF4EBP1 MAGEA1 UBE2O SFXN2 KLHDC4 NSUN2 LOC286359 IGSF9B ARID2 MFSD2A
RBM10 SIN3A RFC4 ATP13A1 NKRF GABRR3 H1-5 MYO19 QTRT2 MYO16 NOS3 REEP4 HIC2 LOC339593 SRSF2 SHMT1 CALML4 STEAP3 PUF60 AKT2 AMMECR1 ARL11 HAUS5 KDM3A U2AF1
SND1 SNRPF USP1 SLC37A4 HNRNPD RFC5 DUS3L PELP1 TRAIP TARBP1 DNASE1L2 NXT1 TAF4 NUP205 TMEM94 GART PLIN4 LSM2 WNT8B CACNG7 IPO4 FLJ39080 STIP1 TRPV6 SNORD104
FOXK1 H2BW2 ANKS1A RAVER1 POLR3G DDX28 QSOX2 DGKZ MYOM2 POLR2A NPM1 ESPL1 FARSA MIR9-2HG SF3B3 HHIP NOL6 OFD1 YBX2 CEP72 TMEM186 RPS3 RPS16 KRT222 TTC28-AS1
JSRP1 ARHGAP36 EIF4G1 PRPF6 PRRC2C DDX23 BLTP3A OXNAD1 PLXNC1 TIGD5 PRPF4 ALG3 DPY19L1P1 GPR21 SCNN1G GCH1 TTYH2 HSPBP1 CCNF C16orf89 ZNF556 BYSL LINC02210 LAG3 NCAPD2
WNK4 MIR17HG RNASEH2A ADGRF4 ACTA1 IMMT CHAF1A MCM5 PPRC1 OR2B2 BTK UNK TCEAL2 ZC3H8 PELI1 KLK3 POLR3E PRMT5 LY6D EEF2 ZBTB24 TROAP DBP HNRNPM TMEM97
DDX54 NTRK1 INCENP SLC43A2 HEATR9 ZNF579 ATG2A NCAPH NHP2 ARHGAP9 OVOL2 MCM7 GRIN2D RBM14 NUP93 TSEN54 PATE1 ARPP21 NREP LINC00301 VARS1 DCAF1 ASB16-AS1 H3C11 SPAG11B
CACNA2D2 ADORA1 SLC17A8 VARS2 GPT2 GRIK4 MROH1 APPL1 GPR78 SP7 GUSB MPLKIP EXOSC2 ELAVL3 HOXB5 LIG3 BRAT1 LOC286370 AURKB LOXHD1 RUVBL1 C1QTNF4 THADA HNRNPA1 SRSF7
OSM RABL6 CRHR1 TARS2 POLR1E TCF20 ACSL6 CABLES2 FAM170A ACOD1 MGAM SLC29A1 HCFC1 C6orf118 C15orf61 PDHA1 OIP5 FANCC MLXIPL LILRA1 RNF138 DGCR8 RSBN1L CDK5RAP1 URI1
FAT2 FLJ31356 VWA7 NDUFV1 ROS1 CCNB2 AP4B1

Gene list: HS172T
